Organism: Mus musculus
Source: CellMarker 2.0
Tissue: Lung
Condition: normal

Marker genes (4):
- Cd63 (CD63 antigen): experiment (PMID 33148700)
- Cd69 (CD69 antigen): experiment (PMID 33148700)
- Il3ra (interleukin 3 receptor, alpha chain): reported as CD123; experiment (PMID 33148700)
- Sell (selectin, lymphocyte): reported as CD62L; experiment (PMID 33148700)

Cell type: Activated eosinophil, Lung
Papers: Regulatory eosinophils induce the resolution of experimental arthritis and appear in remission state of human rheumatoid arthritis. Annals of the rheumatic diseases 2020 (PMID 33148700)
